Organism: Homo sapiens
Source: GeneSigDB
Tissue: Viral
Study organism: Human
Platform: Affymetrix human genome U133 (HG-U133A and HG-133B)
Source paper: PMID 15870177, FigureS21

Genes (34):
- RFTN1 (raftlin, lipid raft linker 1)
- BCL2L1 (BCL2 like 1)
- CD44 (CD44 molecule (IN blood group))
- IRF1 (interferon regulatory factor 1)
- SDC4 (syndecan 4)
- IL6 (interleukin 6)
- PRKCD (protein kinase C delta)
- CCL22 (C-C motif chemokine ligand 22)
- IER3 (immediate early response 3)
- SMAD7 (SMAD family member 7)
- IL4R (interleukin 4 receptor)
- FCER2 (Fc epsilon receptor II)
- DUSP1 (dual specificity phosphatase 1)
- NFKBIA (NFKB inhibitor alpha)
- TRAF1 (TNF receptor associated factor 1)
- CFLAR (CASP8 and FADD like apoptosis regulator)
- VIM (vimentin)
- NCF2 (neutrophil cytosolic factor 2)
- CCL4 (C-C motif chemokine ligand 4)
- BCL2A1 (BCL2 related protein A1)
- CCL3L1 (C-C motif chemokine ligand 3 like 1)
- TNIP2 (TNFAIP3 interacting protein 2)
- CD40 (CD40 molecule)
- TNFAIP3 (TNF alpha induced protein 3)
- CCR7 (C-C motif chemokine receptor 7)
- PASK (PAS domain containing serine/threonine kinase)
- CCL2 (C-C motif chemokine ligand 2)
- SLC2A5 (solute carrier family 2 member 5)
- FAS (Fas cell surface death receptor)
- JUNB (JunB proto-oncogene, AP-1 transcription factor subunit)
- SOD2 (superoxide dismutase 2)
- ADGRE1 (adhesion G protein-coupled receptor E1)
- CXCL8 (C-X-C motif chemokine ligand 8)
- CD69 (CD69 molecule)

Signature: Viral_Feuerhake05_46genes
Figure S2: Differential expression of NFkB target genes in MLBCL vs. DLBCL. The results of the permutation analysis are listed in the corresponding table below.
